GO term: hematopoietic progenitor cell differentiation
Species: Drosophila melanogaster
Database: Gene Ontology annotations
Description: The process in which precursor cell type acquires the specialized features of a hematopoietic progenitor cell, a class of cell types including myeloid progenitor cells and lymphoid progenitor cells.
Identifier: GO:0002244
Synonyms: haematopoietic progenitor cell differentiation; haemopoietic progenitor cell differentiation; hemopoietic progenitor cell differentiation
Parent terms: is a cell differentiation; part of hemopoiesis
Aspect: biological process
Evidence codes: IBA biological aspect of ancestor

Genes annotated directly (1):
- CG5721 (uncharacterized protein): involved in, IBA
